Gene set: condensed chromosome, centromeric region
Species: Homo sapiens
Database: Harmonizome dataset GO Cellular Component Annotations 2015
Description: The region of a condensed chromosome that includes the centromere and associated proteins, including the kinetochore. In monocentric chromosomes, this region corresponds to a single area of the chromosome, whereas in holocentric chromosomes, it is evenly distributed along the chromosome. (Gene Ontology, GO_0000779)
Link: http://amigo.geneontology.org/amigo/term/GO:0000779
Set type: cellular component

Genes (12):
CENPC, CEBPB, KMT5B, KMT5C, CBX3, AURKC, CENPA, AURKB, AURKA, SS18L1, CENPE, SGO1
